MP_ABNORMAL_CEREBELLUM_VERMIS_MORPHOLOGY
Mus musculus, MSigDB 2026.2.Mm, Mammalian Phenotype Ontology

any structural anomaly of the narrow medial zone between the two hemispheres of the cerebellum that is delimited by two longitudinal furrows; it may be continuous with the cerebellar hemispheres in some areas of the cerebellum, e.g., dorsally, or separated by deeper fissues in others (e.g., ventrally); it receives inputs from the spinocerebellar tracts which carry to the vermis information on the position and balance of the torso, and it sends projections to the fastigial nucleus of the cerebellum, which then sends output to the vestibular nuclei

Exact source: MP:0000864

Members (38):
- Ahi1 (Abelson helper integration site 1)
- Arcn1 (archain 1)
- Atxn7 (ataxin 7)
- Cacna2d2 (calcium channel, voltage-dependent, alpha 2/delta subunit 2)
- Cep290 (centrosomal protein 290)
- Cers1 (ceramide synthase 1)
- Chd7 (chromodomain helicase DNA binding protein 7)
- Clp1 (CLP1, cleavage and polyadenylation factor I subunit)
- Ctnna2 (catenin alpha 2)
- Ebf2 (early B cell factor 2)
- En1 (engrailed 1)
- En2 (engrailed 2)
- Erbb3 (erb-b2 receptor tyrosine kinase 3)
- Fgf17 (fibroblast growth factor 17)
- Fgfr1 (fibroblast growth factor receptor 1)
- Foxb1 (forkhead box B1)
- Gabrb3 (GABRB3, gamma-aminobutyric acid type A receptor subunit beta 3)
- Kcnj6 (potassium inwardly-rectifying channel, subfamily J, member 6)
- L1cam (L1 cell adhesion molecule)
- Lmx1a (LIM homeobox transcription factor 1 alpha)
- Mid1 (midline 1)
- Mks1 (MKS transition zone complex subunit 1)
- Msx2 (msh homeobox 2)
- Napa (N-ethylmaleimide sensitive fusion protein attachment protein alpha)
- Npc1 (NPC intracellular cholesterol transporter 1)
- Pax5 (paired box 5)
- Pax6 (paired box 6)
- Scyl1 (SCY1-like 1 (S. cerevisiae))
- Tmem67 (transmembrane protein 67)
- Tor1a (torsin family 1, member A (torsin A))
- Trp53 (transformation related protein 53)
- Unc5c (unc-5 netrin receptor C)
- Wnt1 (WNT family member 1)
- Wwox (WW domain-containing oxidoreductase)
- Zfp423 (zinc finger protein 423)
- Zic1 (zinc finger protein of the cerebellum 1)
- Zic3 (zinc finger protein of the cerebellum 3)
- Zic4 (zinc finger protein of the cerebellum 4)
